Organism: Homo sapiens
Source: Probes & Drugs

Targets (5):
- ADRA2B (adrenoceptor alpha 2B): biochemical pActivity 6.46
- MAOB (monoamine oxidase B): biochemical pActivity 4.82
- ADRA2A (adrenoceptor alpha 2A): biochemical pActivity 6.46
- ADRA2C (adrenoceptor alpha 2C): biochemical pActivity 6.46
- PNMT (phenylethanolamine N-methyltransferase): biochemical pActivity 5.24

Compound: THIQ
